Glycolysis
Rattus norvegicus, PathWhiz, Enrichment Map gene sets

Identifier: PW088465
Note: members projected from human orthologs

Genes (6):
- Aldoart2 (aldolase 1 A, retrogene 2)
- Eno1 (enolase 1)
- Gpi (glucose-6-phosphate isomerase)
- Hk2 (hexokinase 2)
- Pfkp (phosphofructokinase, platelet)
- Pkm (pyruvate kinase M1/2)
